# cerebral cortex cell migration

Organism: Canis lupus familiaris
Source: Gene Ontology annotations
Aspect: biological process
Evidence codes: IEA electronic annotation

The orderly movement of cells from one site to another in the cerebral cortex.

Genes annotated directly (1):
- DIXDC1 (DIX domain containing 1): involved in, IEA

Further genes annotated to more specific terms (8):
- SUN2 (Sad1 and UNC84 domain containing 2)
- SRGAP2 (SLIT-ROBO Rho GTPase activating protein 2)
- DAB2IP (DAB2 interacting protein)
- ZMIZ1 (zinc finger MIZ-type containing 1)
- SUN1 (Sad1 and UNC84 domain containing 1)
- NDEL1 (nudE neurodevelopment protein 1 like 1)
- CDK5R1 (cyclin dependent kinase 5 regulatory subunit 1)
- RTN4 (reticulon 4)

Identifier: GO:0021795
Parent terms: is a telencephalon cell migration; part of cerebral cortex development
Child terms with annotated genes: cerebral cortex radially oriented cell migration (9)
